g2
Homo sapiens, Harmonizome dataset Phosphosite Textmining Biological Term Annotations

Cells are made by W. Gehring from 6-10 hr embryos of cross y w f x In(3LR)C269, e mwh (Experimental Factor Ontology, EFO_0005746)

Set type: biological term
Association: protein-biological term associations by occurrence of biological term in abstracts of publications describing phosphosite on protein
Measurement: association by text-mining

Genes (98):
H1-5, POLR2A, VIM, SLBP, PRKCB, SUGT1, PNCK, POLM, RAD9A, TOP2A, SMAD2, FOXO1, MYC, PTPN2, HSP90AA1, MYOD1, H3C1, HAND1, ATR, CDKN1B, CDT1, CLSPN, H3-3A, CTNNB1, PLK4,
CDC25A, RPA2, PKN1, AURKA, H1-2, DCTN1, FLT3, SMC1A, BRCA1, CDK1, GTSE1, H3-3B, CDKN1C, H2AX, TERF1, GORASP1, MAPK3, ZC3HC1, CDC6, SMAD3, IRS1, ATF2, ELAVL1, MAPK14, BORA,
NBN, PLK1, CUX1, WEE2, MAP2K6, POLL, RBBP8, RUNX2, PIN1, CDC27, CDKN1A, JUNB, CDC25B, TP53, RAD17, CDK5, TP53BP1, BAD, CHEK1, PTPN1, XRCC3, KIF11, CENPA, KMT2E, EIF2S1,
UNG, SERPINA1, APC, BRIP1, STMN1, MBD3, FOXO3, RB1, CCND1, WEE1, MAP9, BCL2L1, NUCLEOLIN, STT3A, ATM, MAP3K20, HSP90AB1, AKT1, RAD51, CDC25C, CHEK2, CDK2, RRM2
